Disease: autosomal recessive dyskeratosis congenita 2
Species: Mus musculus
Database: Alliance of Genome Resources disease annotations
Description: A dyskeratosis congenita that has material basis in an autosomal recessive mutation of the NOLA2 gene on chromosome 5q35.3.
Identifier: DOID:0070017
Synonyms: DKCB2; NHP2-RELATED CONDITION
Parent terms: is a Autosomal Recessive Dyskeratosis Congenita
Evidence codes: IEA electronic annotation

Associated genes (1):
- Nhp2 (NHP2 ribonucleoprotein): implicated via orthology, IEA based on NHP2 (Hsa)
